Relations of Homo sapiens HIF1AN in curated interaction databases, through Pathway Commons

HIF1AN interacts with AAR2 (BioGRID) [PMID 26972000]; ABCD3 (BioGRID) [PMID 26972000]; ACAP3 (BioGRID) [PMID 33961781]; ACBD5 (BioGRID) [PMID 26972000]; ACBD6 (BioGRID) [PMID 33961781]; AFDN (IntAct/BioGRID) [PMID 28514442]; AGK (BioGRID) [PMID 26972000]; AGO1 (IntAct) [PMID 29426014]; AIFM1 (BioGRID) [PMID 26972000]; AIP (BioGRID) [PMID 26972000]; AKAP1 (BioGRID) [PMID 26972000]; ANK2 (IntAct/BioGRID) [PMID 26972000, 28514442, 33961781]; ANK3 (IntAct/BioGRID) [PMID 26972000, 28514442, 33961781]; ANKDD1A (IntAct/BioGRID) [PMID 26186194, 28514442, 33961781]; ANKEF1 (IntAct/BioGRID) [PMID 26972000, 33961781]; ANKFY1 (IntAct/BioGRID) [PMID 26972000, 28514442, 33961781]; ANKHD1 (IntAct/BioGRID) [PMID 26972000]; ANKK1 (IntAct/BioGRID) [PMID 32296183, 32707033, 33961781]; ANKRD12 (BioGRID) [PMID 26186194, 32296183]; ANKRD17 (IntAct/BioGRID) [PMID 26972000]; ANKRD27 (IntAct/BioGRID) [PMID 26972000, 28514442, 33961781]; ANKRD28 (IntAct/BioGRID) [PMID 26972000]; ANKRD37 (IntAct/BioGRID) [PMID 32296183]; ANKRD39 (BioGRID) [PMID 26972000, 33961781]; ANKRD44 (IntAct/BioGRID) [PMID 26186194, 26972000, 28514442, 33961781].
HIF1AN interacts with ANKRD49 (IntAct/DIP/BioGRID) [PMID 17003112, 26972000, 28514442, 29426014, 33961781]; ANKRD50 (IntAct/BioGRID) [PMID 26972000, 32296183]; ANKRD52 (IntAct/BioGRID) [PMID 26972000, 28514442, 29426014, 33961781]; ANKRD55 (IntAct/BioGRID) [PMID 26186194, 28514442, 33961781]; ANKS1A (IntAct/BioGRID) [PMID 26972000, 28514442, 29426014, 33961781]; ANKS3 (BioGRID) [PMID 26972000]; ANKS6 (IntAct/BioGRID) [PMID 26972000]; APBA3 (IntAct/BioGRID) [PMID 19726677, 24867948, 26948053, 26972000, 28514442, 29426014 and 1 more]; ARID1A (IntAct) [PMID 29426014]; ARID1B (IntAct) [PMID 29426014]; ARNT (IntAct/BioGRID) [PMID 26972000]; ASB10 (IntAct/BioGRID) [PMID 28514442, 33961781]; ASB13 (IntAct/BioGRID) [PMID 16189514, 26972000, 33961781]; ASB16 (IntAct/BioGRID) [PMID 24337577, 28514442, 33961781]; ASB3 (IntAct/BioGRID) [PMID 28514442, 33961781]; ASB4 (IntAct/BioGRID/HPRD) [PMID 17636018, 26186194, 28514442, 33961781]; ASB5 (BioGRID) [PMID 24337577]; ASB6 (IntAct/BioGRID) [PMID 24337577, 26972000, 28514442, 33961781]; ASB7 (IntAct/BioGRID) [PMID 24337577, 28514442, 32296183, 33961781]; ASB8 (IntAct/BioGRID) [PMID 24337577, 26186194, 26972000, 28514442, 29426014, 33961781]; ASB9 (IntAct/BioGRID/HPRD) [PMID 16189514, 19060904, 26186194, 28514442, 31515488, 33961781 and 1 more]; ATAD1 (IntAct/BioGRID) [PMID 26972000]; ATAD3A (IntAct/BioGRID) [PMID 26972000]; ATAD3B (BioGRID) [PMID 26972000]; ATXN2 (IntAct) [PMID 29426014].
HIF1AN interacts with AZI2 (BioGRID) [PMID 26972000]; BCCIP (BioGRID) [PMID 26972000]; BCL7A (IntAct) [PMID 29426014]; BCL7C (IntAct) [PMID 29426014]; BCOR (BioGRID) [PMID 26972000]; BLM (IntAct/BioGRID) [PMID 26972000]; BTF3 (IntAct/BioGRID) [PMID 26972000]; C1orf35 (IntAct) [PMID 29426014]; C4orf46 (BioGRID) [PMID 26972000]; CAD (BioGRID) [PMID 26972000]; CASKIN1 (IntAct/BioGRID) [PMID 26972000, 28514442, 33961781]; CASKIN2 (IntAct/BioGRID) [PMID 26972000]; CCAR2 (IntAct/BioGRID) [PMID 26972000]; CCT2 (BioGRID) [PMID 26972000]; CCT3 (BioGRID) [PMID 26972000]; CCT4 (BioGRID) [PMID 26972000]; CCT6A (BioGRID) [PMID 31299612]; CCT8 (BioGRID) [PMID 26972000]; CDC20 (IntAct/BioGRID) [PMID 26972000]; CDC37 (BioGRID) [PMID 26972000]; CDC42EP1 (BioGRID) [PMID 26972000]; CDC45 (BioGRID) [PMID 26972000]; CDK1 (BioGRID) [PMID 26972000, 31299612]; CDK2 (BioGRID) [PMID 26972000]; CDK5 (BioGRID) [PMID 26972000].
HIF1AN interacts with CDKN2D (IntAct/DIP) [PMID 17003112]; CEP350 (IntAct/BioGRID) [PMID 26972000]; CEP89 (IntAct/BioGRID) [PMID 26972000]; CFAP44 (IntAct/BioGRID) [PMID 26972000]; CFAP57 (IntAct) [PMID 29426014]; CHCHD2 (IntAct/BioGRID) [PMID 24981860]; CHD1L (BioGRID) [PMID 26972000]; CHST7 (BioGRID) [PMID 33961781]; CKAP5 (BioGRID) [PMID 26972000]; CLDN20 (BioGRID) [PMID 26186194, 33961781]; CLPX (BioGRID) [PMID 26972000]; CNN2 (IntAct/BioGRID) [PMID 26972000]; CNOT1 (IntAct/BioGRID) [PMID 26972000]; CNOT10 (BioGRID) [PMID 26972000]; CNOT11 (IntAct/BioGRID) [PMID 26972000]; COPG1 (IntAct/BioGRID) [PMID 26972000]; DDX39B (IntAct) [PMID 29426014]; DDX46 (IntAct) [PMID 29426014]; DNAJA1 (BioGRID) [PMID 26972000]; DNAJA2 (BioGRID) [PMID 26972000]; DNAJB12 (BioGRID) [PMID 26972000]; DNAJB6 (IntAct/BioGRID) [PMID 26972000]; DNAJC11 (BioGRID) [PMID 26972000]; DNAJC7 (BioGRID) [PMID 26972000]; DOCK7 (BioGRID) [PMID 26972000].
HIF1AN interacts with DPF3 (IntAct) [PMID 29426014]; DPM1 (BioGRID) [PMID 26972000]; EDC3 (IntAct/BioGRID) [PMID 26972000]; EEF1B2 (BioGRID) [PMID 31299612]; EEF1E1 (BioGRID) [PMID 26972000]; EHMT1 (IntAct/BioGRID) [PMID 26972000]; EIF4E (IntAct/BioGRID) [PMID 26972000]; EIF4ENIF1 (IntAct/BioGRID) [PMID 26972000, 28514442]; EIF4G1 (BioGRID) [PMID 31299612]; ELAVL1 (BioGRID) [PMID 19322201]; ELAVL2 (IntAct) [PMID 29426014]; ELOB (IntAct/BioGRID) [PMID 26972000]; ELOC (IntAct/BioGRID) [PMID 26972000]; EMD (BioGRID) [PMID 31299612]; EP300 (DIP/HPRD) [PMID 15280364, 26751287]; EXD2 (IntAct/BioGRID) [PMID 26972000]; FAF2 (BioGRID) [PMID 26972000]; FAM120B (IntAct) [PMID 29426014]; FAM135A (BioGRID) [PMID 26972000]; FAM83H (BioGRID) [PMID 26972000]; FARS2 (HPRD) [PMID 16189514]; FASTKD5 (BioGRID) [PMID 26972000]; FBF1 (IntAct/BioGRID) [PMID 16189514, 26972000, 28514442, 33961781]; FDPS (BioGRID) [PMID 31299612]; FEM1A (BioGRID) [PMID 26972000, 33961781].
HIF1AN interacts with FEM1B (IntAct/DIP/BioGRID) [PMID 17003112, 26972000]; FMR1 (IntAct/BioGRID) [PMID 26972000]; FYCO1 (IntAct/BioGRID) [PMID 28514442, 29426014, 33961781]; G3BP1 (IntAct) [PMID 29426014]; GABPB1 (IntAct/DIP) [PMID 17003112]; GABPB2 (IntAct) [PMID 21251231]; GAPVD1 (BioGRID) [PMID 26972000]; GMDS (IntAct/BioGRID) [PMID 26972000, 28514442, 33961781]; GPATCH8 (IntAct/BioGRID) [PMID 26972000]; HACE1 (IntAct/BioGRID) [PMID 26972000]; HAUS4 (IntAct/BioGRID) [PMID 26972000]; HAX1 (BioGRID) [PMID 26972000]; HBS1L (IntAct/BioGRID) [PMID 26972000]; HDAC1 (BioGRID/HPRD) [PMID 11641274]; HDAC2 (BioGRID/HPRD) [PMID 11641274]; HDAC3 (IntAct/BioGRID/HPRD) [PMID 11641274, 26972000]; HDAC7 (HPRD) [PMID 15280364]; HDLBP (IntAct/BioGRID) [PMID 26972000]; HEATR1 (BioGRID) [PMID 26972000]; HECTD1 (IntAct/BioGRID) [PMID 26972000, 28514442, 29426014]; HIF1A (BIND/IntAct/DIP/BioGRID/HPRD) [PMID 11641274, 12042299, 12432100, 12446723, 16189267, 17003112 and 10 more]; HIGD1A (BioGRID) [PMID 26972000]; HIRIP3 (BioGRID) [PMID 33961781]; HLA-A (BioGRID) [PMID 31299612]; HNF4A (BIND) [PMID 14988562].
HIF1AN interacts with HNRNPH1 (BioGRID) [PMID 26760575]; HUNK (BioGRID) [PMID 33961781]; IBTK (BioGRID) [PMID 26972000]; IFRD2 (IntAct/BioGRID) [PMID 26972000]; IGHMBP2 (BioGRID) [PMID 26972000]; ILK (IntAct/DIP/BioGRID) [PMID 17003112, 26972000]; INPP5K (BioGRID) [PMID 26972000]; INVS (IntAct/BioGRID/HPRD) [PMID 16189514, 26972000, 27173435, 31515488]; IPO5 (BioGRID) [PMID 26972000]; KATNAL2 (BioGRID) [PMID 26972000]; KCTD15 (IntAct/BioGRID) [PMID 26972000]; KDM1A (BioGRID) [PMID 26972000]; KDM3B (IntAct/BioGRID) [PMID 26972000]; KIDINS220 (IntAct/BioGRID) [PMID 26972000]; KISS1R (IntAct) [PMID 18772143]; KLHL20 (BioGRID) [PMID 26186194]; KRT5 (BioGRID) [PMID 31299612]; KRT6C (IntAct) [PMID 29426014]; LARP1 (IntAct) [PMID 29426014]; LSM11 (IntAct/BioGRID) [PMID 26972000]; LZTS2 (IntAct/BioGRID) [PMID 26972000]; MAEA (IntAct/BioGRID) [PMID 26972000]; MAGEA9 (BioGRID) [PMID 33961781]; MAGEA9B (BioGRID) [PMID 33961781]; MAP3K21 (IntAct/BioGRID) [PMID 26972000, 28514442, 29426014, 33961781].
HIF1AN interacts with MAP3K7 (IntAct/BioGRID) [PMID 26972000]; MAP4K4 (BioGRID) [PMID 26972000]; MCC (BioGRID) [PMID 26972000]; MCM3 (BioGRID) [PMID 26972000]; MCM6 (BioGRID) [PMID 26972000]; MIB2 (IntAct/BioGRID) [PMID 26972000]; MLF2 (IntAct/BioGRID) [PMID 26972000]; MORC4 (IntAct/BioGRID) [PMID 26972000]; MRPL51 (IntAct) [PMID 29426014]; MRPS10 (IntAct) [PMID 29426014]; MTCH1 (IntAct/BioGRID) [PMID 26972000]; MTCH2 (BioGRID) [PMID 26972000]; MTDH (IntAct) [PMID 29426014]; MTPN (IntAct/DIP) [PMID 17003112]; MTREX (BioGRID) [PMID 31299612]; MYO1B (BioGRID) [PMID 26972000]; NAA10 (IntAct/BioGRID) [PMID 26972000, 30237125]; NACA (BioGRID) [PMID 26972000]; NCDN (BioGRID) [PMID 26972000]; NCKAP5L (IntAct/BioGRID) [PMID 26972000]; NCOA3 (IntAct/BioGRID) [PMID 26972000]; NCOA4 (IntAct) [PMID 29426014]; NDUFA4 (BioGRID) [PMID 26972000]; NDUFA9 (BioGRID) [PMID 31299612]; NDUFAF4 (IntAct/BioGRID) [PMID 26972000].
HIF1AN interacts with NDUFS3 (BioGRID) [PMID 26972000]; NECAB3 (IntAct) [PMID 26948053]; NFKB1 (IntAct/DIP/BioGRID) [PMID 17003112, 25609649, 26972000]; NFKB2 (IntAct/BioGRID) [PMID 26972000, 28514442, 33961781]; NFKBIA (IntAct/DIP/BioGRID) [PMID 17003112, 26186194, 26972000, 28514442, 33961781]; NFKBIB (IntAct/BioGRID) [PMID 26186194, 26972000, 28514442, 29426014, 31299612, 33961781]; NFKBIE (IntAct/BioGRID) [PMID 26972000]; NIPSNAP2 (BioGRID) [PMID 26972000]; NKAP (IntAct) [PMID 29426014]; NKAPD1 (IntAct/BioGRID) [PMID 26972000]; NOC2L (IntAct/BioGRID) [PMID 26972000]; NOP58 (IntAct) [PMID 29426014]; NOTCH1 (IntAct) [PMID 26752685]; NOTCH2 (IntAct/BioGRID) [PMID 26972000]; NOTCH3 (IntAct/BioGRID) [PMID 26972000, 28514442, 33961781]; NT5DC2 (IntAct/BioGRID) [PMID 26972000]; OBI1 (BioGRID) [PMID 26972000]; OSBPL1A (IntAct/BioGRID) [PMID 26972000, 28514442, 33961781]; OSBPL3 (IntAct/BioGRID) [PMID 26972000, 28514442, 33961781]; OTUB1 (IntAct/BioGRID) [PMID 26752685, 26972000, 28514442, 31299612, 33961781]; OTUD7B (IntAct/BioGRID) [PMID 19615732, 26972000, 28514442, 31937588, 33961781]; PAIP2 (IntAct) [PMID 29426014]; PARP8 (IntAct/BioGRID) [PMID 26972000]; PCNA (BioGRID) [PMID 26972000]; PFDN1 (BioGRID) [PMID 26972000].
HIF1AN interacts with PFKM (IntAct/BioGRID) [PMID 26972000]; PHACTR4 (IntAct/BioGRID) [PMID 26972000]; PIP4K2B (IntAct/BioGRID) [PMID 28514442, 29426014, 33961781]; PIP4K2C (IntAct/BioGRID) [PMID 28514442, 33961781]; PIPSL (BioGRID) [PMID 26972000]; PLA2G6 (IntAct/BioGRID) [PMID 26972000, 33961781]; PLCH1 (IntAct/BioGRID) [PMID 26972000]; PLXNA4 (BioGRID) [PMID 26972000]; PNKD (BioGRID) [PMID 26972000]; POLR2B (IntAct/BioGRID) [PMID 26972000]; POLR2L (IntAct/BioGRID) [PMID 26972000]; PPIL2 (BioGRID) [PMID 26972000]; PPM1G (IntAct/BioGRID) [PMID 26972000]; PPP1R12A (IntAct/DIP) [PMID 17003112]; PPP1R12B (BioGRID) [PMID 33961781]; PPP6C (BioGRID) [PMID 26972000]; PPP6R1 (IntAct/BioGRID) [PMID 26972000]; PPP6R2 (BioGRID) [PMID 26972000]; PPP6R3 (IntAct/BioGRID) [PMID 26972000]; PRKN (BioGRID) [PMID 35256949]; PSEN1 (IntAct) [PMID 21115843]; PSMC2 (IntAct/BioGRID) [PMID 26972000]; PSMC3 (BioGRID) [PMID 26972000]; PSMC4 (BioGRID) [PMID 26972000]; PSMC5 (IntAct/BioGRID) [PMID 26972000].
HIF1AN interacts with PSMD10 (IntAct/DIP/BioGRID) [PMID 17003112, 26972000]; PSMD13 (IntAct/BioGRID) [PMID 26972000]; PSMD14 (IntAct/BioGRID) [PMID 26972000]; PSMD4 (BioGRID) [PMID 26972000]; PTDSS1 (BioGRID) [PMID 26972000]; QRICH1 (IntAct/BioGRID) [PMID 26972000]; RAVER1 (IntAct/BioGRID) [PMID 26972000]; RAVER2 (IntAct/BioGRID) [PMID 26972000]; RBM4 (IntAct) [PMID 29426014]; RBPJ (IntAct) [PMID 21102556]; REL (IntAct/BioGRID) [PMID 26972000, 28514442, 33961781]; RELA (IntAct/BioGRID) [PMID 26972000]; RIGI (BioGRID) [PMID 32513696]; RIPK4 (IntAct/BioGRID) [PMID 26972000, 28514442, 33961781]; RNASEL (IntAct/BioGRID) [PMID 24981860, 26972000, 28514442, 29426014, 32707033, 33961781]; RNF4 (BioGRID) [PMID 29371964]; RPL27 (IntAct/BioGRID) [PMID 26972000]; RPL37 (IntAct/BioGRID) [PMID 26972000]; RPRD2 (IntAct/BioGRID) [PMID 26972000, 28514442, 33961781]; RPS15 (IntAct/BioGRID) [PMID 26972000]; RPS24 (IntAct/BioGRID) [PMID 26972000]; RPS27L (IntAct/BioGRID) [PMID 24981860]; RRP8 (IntAct/BioGRID) [PMID 26972000]; RTF2 (IntAct/BioGRID) [PMID 26972000]; SART3 (IntAct) [PMID 29426014].
HIF1AN interacts with SCO1 (BioGRID) [PMID 26972000]; SCO2 (BioGRID) [PMID 26972000]; SEC61B (IntAct/BioGRID) [PMID 26972000]; SENP3 (BioGRID) [PMID 29371964]; SERF2 (BioGRID) [PMID 26972000]; SIAH1 (BioGRID) [PMID 18280659]; SIK3 (IntAct/BioGRID) [PMID 26972000]; SKP1 (BioGRID) [PMID 26972000]; SLAIN1 (BioGRID) [PMID 26972000]; SLC25A1 (BioGRID) [PMID 26972000]; SLC25A11 (BioGRID) [PMID 26972000]; SLC25A12 (BioGRID) [PMID 26972000]; SLC25A13 (BioGRID) [PMID 26972000]; SLC25A22 (BioGRID) [PMID 26972000]; SLC25A3 (BioGRID) [PMID 26972000]; SLC25A5 (BioGRID) [PMID 26972000]; SLIRP (BioGRID) [PMID 26972000]; SMAD3 (IntAct) [PMID 14638857]; SMARCA2 (IntAct) [PMID 29426014]; SMARCA4 (IntAct) [PMID 29426014]; SMARCD2 (IntAct) [PMID 29426014]; SMG9 (BioGRID) [PMID 26972000]; SNRPA (IntAct) [PMID 29426014]; SPEN (BioGRID) [PMID 26972000]; SRPRB (BioGRID) [PMID 26972000].
HIF1AN interacts with SRRM2 (IntAct) [PMID 29426014]; SRSF1 (IntAct) [PMID 29426014]; SRSF5 (IntAct) [PMID 29426014]; SSR3 (IntAct/BioGRID) [PMID 26972000]; ST13 (IntAct/BioGRID) [PMID 24981860]; STARD3 (HPRD) [PMID 16189514]; STAT3 (IntAct/BioGRID) [PMID 24981860]; STUB1 (BioGRID) [PMID 26972000]; STYK1 (BioGRID) [PMID 33961781]; SYNE1 (BioGRID) [PMID 26972000]; SYNE2 (IntAct/BioGRID) [PMID 26972000]; TANK (IntAct/BioGRID) [PMID 26972000]; TBK1 (IntAct/BioGRID) [PMID 28514442, 33961781]; TCF12 (IntAct/BioGRID) [PMID 26972000]; TESMIN (BioGRID) [PMID 33961781]; TFB2M (BioGRID) [PMID 26972000]; TFG (IntAct) [PMID 29426014]; TGOLN2 (BioGRID) [PMID 35696571]; TIMM23 (BioGRID) [PMID 26972000]; TIMM50 (BioGRID) [PMID 26972000]; TLN2 (IntAct/BioGRID) [PMID 26972000]; TMCO1 (IntAct/BioGRID) [PMID 26972000]; TMEM126B (BioGRID) [PMID 26972000]; TMEM177 (BioGRID) [PMID 26972000]; TNKS (IntAct/DIP/BioGRID) [PMID 17003112, 21251231, 26972000, 28514442, 33961781].
HIF1AN interacts with TNKS2 (IntAct/BioGRID) [PMID 21251231, 26972000, 28514442, 33961781]; TNNI3K (IntAct/BioGRID) [PMID 32707033, 33961781]; TNRC6B (IntAct/BioGRID) [PMID 26972000]; TP53 (BioGRID) [PMID 26972000]; TP53BP2 (BioGRID) [PMID 23606740]; TRIP13 (BioGRID) [PMID 26972000]; TRMT10C (IntAct/BioGRID) [PMID 26972000]; TRPV4 (IntAct) [PMID 21251231]; TUBA1C (IntAct/BioGRID) [PMID 24981860, 29426014]; TUBB1 (IntAct) [PMID 29426014]; TUBB2B (IntAct) [PMID 29426014]; TUBB4A (BioGRID) [PMID 26972000]; TUBGCP6 (BioGRID) [PMID 26972000]; TXLNA (IntAct/BioGRID) [PMID 28514442, 29426014, 33961781]; TXLNG (IntAct/BioGRID) [PMID 28514442, 33961781]; UACA (IntAct/DIP/BioGRID) [PMID 17003112]; UBA1 (BioGRID) [PMID 31299612]; UBAP2L (IntAct/BioGRID) [PMID 26972000]; UBE3A (IntAct/BioGRID) [PMID 22645313, 24981860, 26972000, 28514442, 29426014, 33961781]; USP24 (IntAct/BioGRID) [PMID 26972000, 28514442, 33961781]; USP7 (BioGRID) [PMID 26972000]; VAPA (IntAct/BioGRID) [PMID 26972000]; VHL (BioGRID) [PMID 11641274, 19726677]; WDCP (IntAct/BioGRID) [PMID 26972000, 28514442, 33961781]; WDR77 (IntAct/BioGRID) [PMID 26972000].
HIF1AN interacts with XPO1 (BioGRID) [PMID 26673895]; XXYLT1 (BioGRID) [PMID 26972000]; YBX2 (IntAct) [PMID 29426014]; YIF1A (BioGRID) [PMID 26972000]; YJU2 (IntAct/BioGRID) [PMID 26186194, 28514442, 33961781]; ZBTB21 (BioGRID) [PMID 26972000]; ZBTB33 (IntAct/BioGRID) [PMID 26972000]; ZCCHC14 (IntAct/BioGRID) [PMID 26972000]; ZCCHC3 (IntAct/BioGRID) [PMID 26972000]; ZFP36L1 (BioGRID) [PMID 26972000]; ZFP36L2 (IntAct/BioGRID) [PMID 26972000, 28514442, 33961781]; ZGPAT (IntAct/BioGRID) [PMID 26972000]; ZNF622 (IntAct/BioGRID) [PMID 26972000]; ZRANB1 (BioGRID) [PMID 33853758]; ZRANB2 (IntAct/BioGRID) [PMID 26972000].